mannose-6-phosphate isomerase activity
Drosophila melanogaster, Gene Ontology annotations

Catalysis of the reaction: D-mannose 6-phosphate = D-fructose 6-phosphate.

Identifier: GO:0004476
Parent terms: is a intramolecular oxidoreductase activity, interconverting aldoses and ketoses
Aspect: molecular function
Evidence codes: IBA biological aspect of ancestor; IEA electronic annotation; ISS sequence or structural similarity

Genes annotated directly (1):
- Mpi (Mannose phosphate isomerase): enables, IEA; ISS; IBA
